Gene list: sox3
Species: Homo sapiens
Database: Harmonizome dataset GeneRIF Biological Term Annotations
Description: SRY (sex determining region Y)-box 3. This gene encodes a member of the SOX (SRY-related HMG-box) family of transcription factors involved in the regulation of embryonic development and in the determination of the cell fate. The encoded protein may act as a transcriptional regulator after forming a protein complex with other proteins. Mutations in this gene have been associated with X-linked mental retardation with growth hormone deficiency. [provided by RefSeq, Jul 2008] (NCBI Entrez Gene Database, 6658)
Set type: biological term
Association: gene-biological term associations from literature-supported statements describing functions of genes
Measurement: association by literature curation

Genes (21):
SRY, ZNF274, TFCP2, HESX1, NANOG, MAS1, MEIS1, SOX2, CREB1, DGCR8, GH1, PBX1, LHX4, POU5F1, ENG, SUMO1, TGIF1, NFYA, SOX3, PAX6, RARA
